# excitatory chemical synaptic transmission

Organism: Mus musculus
Source: Gene Ontology annotations
Aspect: biological process
Evidence codes: IDA direct assay; IEA electronic annotation; IGI genetic interaction; IMP mutant phenotype; ISO sequence orthology; ISS sequence or structural similarity

Synaptic transmission that results in an excitatory postsynaptic potential.

Genes annotated directly (13):
- Chrdl1 (chordin-like 1): involved in, IMP PMID:30344043
- Cntnap2 (contactin associated protein-like 2): involved in, IMP (occurs in somatosensory cortex) PMID:30679017; IMP (part of action potential initiation; occurs in neuron; occurs in pyramidal neuron) PMID:31141683; IMP (occurs in pyramidal neuron) PMID:31391512
- Fmr1 (fragile X messenger ribonucleoprotein 1): involved in, IMP (occurs in somatosensory cortex) PMID:30679017
- Gprin3 (GPRIN family member 3): acts upstream of or within, IMP PMID:31363062
- Kcnq2 (potassium voltage-gated channel, subfamily Q, member 2): acts upstream of or within, IDA PMID:14762142; IGI with Kcnq3 PMID:30382937
- Kcnq3 (potassium voltage-gated channel, subfamily Q, member 3): acts upstream of or within, IGI with Kcnq2 PMID:30382937
- Mdga2 (MAM domain containing glycosylphosphatidylinositol anchor 2): acts upstream of or within, IMP PMID:40168357
- Pdlim4 (PDZ and LIM domain 4): involved in, ISS; ISO
- Ptchd1 (patched domain containing 1): acts upstream of or within, IMP (occurs in dentate gyrus granule cell layer) PMID:29118110
- Pvalb (parvalbumin): involved in, IMP (occurs in somatosensory cortex) PMID:30679017
- Shisa6 (shisa family member 6): involved in, IMP PMID:26931375
- Ssh1 (slingshot protein phosphatase 1): involved in, ISO; IEA
- Tsc2 (TSC complex subunit 2): involved in, IMP (occurs in somatosensory cortex) PMID:30679017

Identifier: GO:0098976
Parent terms: is a chemical synaptic transmission
